Signaling events mediated by Hepatocyte Growth Factor Receptor (c-Met)
Mus musculus, NCI-Nature Pathway Interaction Database, Enrichment Map gene sets

Note: members projected from human orthologs

Genes (79):
- Met (met proto-oncogene, receptor tyrosine kinase)
- Akt1s1 (AKT1 substrate 1)
- Prkci (protein kinase C, iota)
- Arf6 (ARF GTPase 6)
- Crk (Crk proto-oncogene, adaptor protein)
- Mlst8 (MTOR associated protein, LST8 homolog (S. cerevisiae))
- Pik3r1 (phosphoinositide-3-kinase regulatory subunit 1)
- Shc1 (src homology 2 domain-containing transforming protein C1)
- Map2k1 (mitogen-activated protein kinase kinase 1)
- Cbl (Cbl proto-oncogene)
- Eps15 (EGFR pathway substrate 15)
- Map2k4 (mitogen-activated protein kinase kinase 4)
- Ptprj (protein tyrosine phosphatase receptor type J)
- Rin2 (Ras and Rab interactor 2)
- Prkcz (protein kinase C, zeta)
- Pdpk1 (3-phosphoinositide dependent protein kinase 1)
- Arhgef4 (Rho guanine nucleotide exchange factor 4)
- Eif4ebp1 (eukaryotic translation initiation factor 4E binding protein 1)
- Ptpn11 (protein tyrosine phosphatase, non-receptor type 11)
- Map3k1 (mitogen-activated protein kinase kinase kinase 1)
- Ptpn1 (protein tyrosine phosphatase, non-receptor type 1)
- Pak4 (p21 (RAC1) activated kinase 4)
- Pard6a (par-6 family cell polarity regulator alpha)
- Akt2 (Akt serine/threonine kinase 2)
- Hgs (HGF-regulated tyrosine kinase substrate)
- Ptk2 (PTK2 protein tyrosine kinase 2)
- Crkl (Crk like proto-oncogene, adaptor protein)
- Rhoa (ras homolog family member A)
- Inpp5d (inositol polyphosphate-5-phosphatase D)
- Ctnna1 (catenin alpha 1)
- Rap1a (Rap1a member of RAS oncogene family)
- Pxn (paxillin)
- Muc20 (mucin 20)
- Bcar1 (breast cancer anti-estrogen resistance 1)
- Rptor (regulatory associated protein of MTOR, complex 1)
- Nck2 (non-catalytic region of tyrosine kinase adaptor protein 2)
- Raf1 (Raf1 proto-oncogene, serine/threonine kinase)
- Bad (BCL2-associated agonist of cell death)
- Ranbp10 (RAN binding protein 10)
- Sh3gl2 (SH3-domain GRB2-like 2)
- Rab5a (RAB5A, member RAS oncogene family)
- Sh3kbp1 (SH3-domain kinase binding protein 1)
- Hgf (hepatocyte growth factor)
- Mapk3 (mitogen-activated protein kinase 3)
- Map2k2 (mitogen-activated protein kinase kinase 2)
- Pak1 (p21 (RAC1) activated kinase 1)
- Gab2 (growth factor receptor bound protein 2-associated protein 2)
- Mapk1 (mitogen-activated protein kinase 1)
- Ctnnb1 (catenin beta 1)
- Pak2 (p21 (RAC1) activated kinase 2)
- Kpnb1 (karyopherin subunit beta 1)
- Rap1b (RAS related protein 1b)
- Cdh1 (cadherin 1)
- Rapgef1 (Rap guanine nucleotide exchange factor (GEF) 1)
- Numb (NUMB endocytic adaptor protein)
- Ptpn2 (protein tyrosine phosphatase, non-receptor type 2)
- Nck1 (non-catalytic region of tyrosine kinase adaptor protein 1)
- Pik3ca (phosphatidylinositol-4,5-bisphosphate 3-kinase catalytic subunit alpha)
- Mtor (mechanistic target of rapamycin kinase)
- Wasl (WASP like actin nucleation promoting factor)
- Ranbp9 (RAN binding protein 9)
- Deptor (DEP domain containing MTOR-interacting protein)
- Src (src proto-oncogene, non-receptor tyrosine kinase)
- Gab1 (growth factor receptor bound protein 2-associated protein 1)
- F2rl2 (coagulation factor II thrombin receptor like 2)
- Akt1 (Akt serine/threonine kinase 1)
- Egr1 (early growth response 1)
- Sos1 (SOS Ras/Rac guanine nucleotide exchange factor 1)
- Plcg1 (phospholipase C, gamma 1)
- Apc (APC, WNT signaling pathway regulator)
- Eif4e (eukaryotic translation initiation factor 4E)
- Jun (Jun proto-oncogene, AP-1 transcription factor subunit)
- Snai1 (snail family zinc finger 1)
- Grb2 (growth factor receptor bound protein 2)
- Rac1 (Rac family small GTPase 1)
- Mapk8 (mitogen-activated protein kinase 8)
- Ets1 (Ets proto-oncogene 1, transcription factor)
- Inppl1 (inositol polyphosphate phosphatase-like 1)
- Hras (Hras proto-oncogene, GTPase)
